Pathway: Metabolism of steroid hormones
Species: Rattus norvegicus
Database: Reactome, Enrichment Map gene sets
Identifier: 10184931
Note: members projected from human orthologs

Genes (41):
Fdxr, Tspoap1, Sts, Cyp11b2, Cyp19a1, Cyp11b1, Akr1b1, Hsd3b5, Hsd3b5-ps1, Stard3nl, Hsd3b, Akr1b7, Stard6, Tspo, Hsd17b3, Fdx1, Hsd17b11, Srd5a2, Cyp17a1, Cyp21a1, Cga, Hsd11b1, Star, Lhb, Hsd3b1,
Hsd3b2, Hsd17b1, Srd5a1, Fdx2, Stard4, Akr1b10, Cyp11a1, Srd5a3, Cyp11b3, Hsd17b12, Stard3, Serpina6, Hsd11b2, Pomc, Hsd17b2, Hsd17b14
